GO Molecular Function Annotations 2023
Organism: Homo sapiens
Source: Harmonizome
curated annotations of genes with molecular functions

laminin receptor activity: AGER, BCAT2
  Combining with a laminin, a glycoprotein that constitutes the majority of proteins in the basement membrane, to initiate a change in cell activity. (Gene Ontology, GO_0005055)
protein-L-isoaspartate (D-aspartate) O-methyltransferase activity: PCMT1, PCMTD1, PCMTD2
  Catalysis of the reaction: S-adenosyl-L-methionine + protein L-beta-aspartate = S-adenosyl-L-homocysteine + protein L-beta-aspartate methyl ester. (Gene Ontology, GO_0004719)
13-lipoxin reductase activity: PTGR1
3-hydroxyisobutyryl-CoA hydrolase activity: HIBCH
  Catalysis of the reaction: 3-hydroxy-2-methylpropanoyl-CoA + H2O = CoA + 3-hydroxy-2-methylpropanoate. (Gene Ontology, GO_0003860)
glucokinase activity: GCK, HK1, HK2, HK3, HKDC1
  Catalysis of the reaction: ATP + D-glucose = ADP + D-glucose-6-phosphate. (Gene Ontology, GO_0004340)
succinyl-CoA hydrolase activity: ACOT4
  Catalysis of the reaction: H(2)O + succinyl-CoA = CoA + H(+) + succinate. (Gene Ontology, GO_0004778)
GDP-mannose 4,6-dehydratase activity: GMDS
  Catalysis of the reaction: GDP-alpha-D-mannose = GDP-4-dehydro-6-deoxy-alpha-D-mannose + H(2)O. (Gene Ontology, GO_0008446)
ganglioside GT1b binding: MAG, PSAP, RTN4R
alpha-1,3-galactosyltransferase activity: A3GALT2
  Catalysis of the transfer of a galactose residue from a donor molecule, such as GDP-galactose or UDP-galactose, to an oligosaccharide, forming an alpha-(1->3) linkage. (Gene Ontology, GO_0001962)
prosaposin receptor activity: GPR37, GPR37L1
sulfur dioxygenase activity: ETHE1
  Catalysis of the reaction: sulfur + O2 + H2O = sulfite. (Gene Ontology, GO_0050313)
tRNA uridine(34) acetyltransferase activity: ELP3
nuclear estrogen receptor activity: ESR1, ESR2, GPER1, PDE3A
  Combining with estrogen and transmitting the signal within the cell to trigger a change in cell activity or function. (Gene Ontology, GO_0030284)
interleukin-3 receptor binding: IL3
  Interacting selectively and non-covalently with the interleukin-3 receptor. (Gene Ontology, GO_0005135)
betaine-homocysteine S-methyltransferase activity: BHMT, BHMT2
  Catalysis of the reaction: L-homocysteine + betaine = N,N-dimethylglycine + L-methionine. (Gene Ontology, GO_0047150)
ferredoxin-NADP+ reductase activity: FDXR
glycogen (starch) synthase activity: GYS1, GYS2
  Catalysis of the reaction: UDP-glucose + (1,4)-alpha-D-glucosyl(n) = UDP + (1,4)-alpha-D-glucosyl(n+1). (Gene Ontology, GO_0004373)
carboxyl- or carbamoyltransferase activity: CAD, OTC
  Catalysis of the transfer of a carboxyl- or carbamoyl group from one compound (donor) to another (acceptor). (Gene Ontology, GO_0016743)
tRNA pseudouridine synthase activity: PUS10
diphthine methylesterase activity: DPH7
bis(5'-adenosyl)-hexaphosphatase activity: NUDT11, NUDT3, NUDT4, NUDT9
CX3C chemokine receptor binding: CCL26, CX3CL1, CX3CR1
lactase activity: LCT
  Catalysis of the reaction: lactose + H2O = D-glucose + D-galactose. (Gene Ontology, GO_0000016)
procollagen-proline 3-dioxygenase activity: P3H1, P3H2, P3H3
  Catalysis of the reaction: procollagen L-proline + 2-oxoglutarate + O2 = procollagen trans-3-hydroxy-L-proline + succinate + CO2. (Gene Ontology, GO_0019797)
Toll-like receptor 4 binding: DAB2IP, S100A8, S100A9, TIRAP
  Interacting selectively and non-covalently with a Toll-like 4 protein, a pattern recognition receptor that binds bacterial lipopolysaccharide (LPS) to initiate an innate immune response. (Gene Ontology, GO_0035662)
asparagine-tRNA ligase activity: NARS1, NARS2
  Catalysis of the reaction: L-asparagine + ATP + tRNA(Asn) = AMP + Asn-tRNA(Asn) + diphosphate + 2 H(+). (Gene Ontology, GO_0004816)
nuclear progesterone receptor binding: PRMT2, TRERF1
  Interacting selectively and non-covalently with a progesterone receptor. (Gene Ontology, GO_0033142)
tRNA (m5U54) methyltransferase activity: TRMT2A, TRMT2B
  Catalysis of the transfer of a methyl group from a donor to the C5 atom of the uridine residue at position 54 in a tRNA molecule. (Gene Ontology, GO_0030696)
transketolase activity: DDR2, TKTL1, TKTL2
  Catalysis of the reversible transfer of a 2-carbon ketol group (CH2OH-CO-) from a ketose phosphate donor to an aldose phosphate acceptor. (Gene Ontology, GO_0004802)
IMP cyclohydrolase activity: ATIC
  Catalysis of the reaction: IMP + H2O = 5-formamido-1-(5-phosphoribosyl)imidazole-4-carboxamide. (Gene Ontology, GO_0003937)
